Transcription factor: HSFX1 (heat shock transcription factor family, X-linked 1)
Species: Homo sapiens
Database: ChEA3 tissue library, breast
Content: genes co-expressed with the factor in samples of this tissue

Co-expressed genes (300):
RP11-441A11.1, RP11-756P10.1, OR5AN1, RP11-432M8.13, FTLP17, LARP1P1, UBE2V1P5, VTI1BP2, ENPP7P2, TMEM185A, SH3GLB2, RP3-510O8.3, NECTIN2, RPSAP50, RP11-365F18.1, RP11-452J6.2, UNGP3, CACFD1, ACTG1P16, ZDHHC20P1, RP11-248J23.7, ZER1, GABRD, AC115617.2, DGAT2L7P,
RP1-130G2.1, CALHM4, RP11-195C7.3, DEFB124, DNAJC8P1, Z83313.1, FAAH, KRTAP29-1, KRT18P63, RP11-10L12.1, LRRC37A13P, OR13C5, RPL23AP8, MZT1P2, PCIF1, TUBG1P, ABHD16A, WBP1, PAK4, NUMA1, AL049829.1, AC008074.5, PROB1, RP11-423F24.3, ASB16,
LINC00266-2P, NCKIPSD, DDR1, AC005077.14, SACK1E, RP11-640B6.1, GCNT1P5, USP20, ABHD4, RP11-1281K21.9, AC006116.14, PPAN-P2RY11, MIR1199, AC004159.1, SEPTIN5, GDI1, RP13-33H18.1, OR2L13, MIGA2, RP4-559A3.7, SEPTIN14P2, LRRC63, KIF12, MINDY1, RP3-452M16.1,
SPDEF, ZBTB22, WBP2, ABCA2, RP11-474C8.3, DUXAP3, OR11L1, MRPL57P3, SLC26A1, BCAM, HEXIM2, SRMS, PRPF6, ZNF467, RNF31, CAMSAP3, VN1R105P, ROGDI, DNAL4, TRAV27, AC012358.4, HMGN1P18, PIGQ, ARHGEF16, AC073850.6,
UBL4A, SETP12, THAP12P3, RP11-10K17.3, NHSL3, RP11-613F22.7, SAXO4, WDR24, RPL23AP7, ATP6AP1, HDAC11, MED25, PPP1R26, PPP1R37, UNK, MT1XP1, TOM1L2, VAMP7, ARRB1, CDC37P1, SREBF1, AC006116.22, CTC-435M10.3, ARFGAP1, AC009961.2,
PRUNE1, RP11-216L13.17, RP11-712B9.5, ANAPC2, RP4-803A2.2, IKBKG, TEKTIP1, ATP13A2, RP11-568K15.2, DNASE1L2, SIX5, ZNF512B, TMEM94, IFNB1, AC074338.4, UCP2, MADD, RP3-369A17.6, LA16C-306E5.2, TSC2, MAGED2, GRTP1, CNNM3, ARMCX6, B3GALT4,
SAMD10, LLGL2, MEPCE, REPIN1, IRF2BP1, CTD-2575K13.6, RUSF1, AMDHD2, KLHDC8B, ARMC7, PAOX, SSH3, TRBV28, UQCRHP2, FAM234A, TNRC18, TJP3, C20orf204, UNC45A, SSPOP, PIGT, RP11-332L8.1, LDLRAP1, EPN3, AF011889.5,
BSDC1, TRIM40, EOLA1, PRR36, HID1, GRK2, CTD-2345M20.2, BUD13P1, CELSR1, TRIM74, SNAPC5P1, CR1L, WFS1, DMTN, AC003682.17, RRM2P3, KCNJ11, SIGLEC22P, PRR12, ATP2C2, LRRC37A16P, CHMP6, ZNF784, PTPA, RAB11FIP3,
RNF208, NMNAT3, SLFN14, STRN4, TP53I11, IFT140, SP2, ADGRL1, CCDC97, DIPK1B, DRC4, RNF43, SLC24A3, GRB2, WASH2P, RP11-137L10.5, EOLA2, RP11-275F13.3, OBSL1, PGRMC1, MAPT, ZNF768, FIZ1, MBTD1, RP1-180M12.1,
CUL7, NPDC1, RBBP8NL, ZNF703, DFFBP1, UCK1, RP11-554D14.4, RPL23AP4, INPPL1, EPOR, PLPPR2, BRD3, RP11-544M22.13, TRGV3, CNPPD1, ABTB1, AP1G2, RNF212B, WDR6, FGD3, GPR137, RP1-34B20.4, RPL23AP97, CLCN7, RXRA,
RP11-131O15.2, RGL2, NT5M, SPANXN3, FKBP8, PTOV1, NAA60, GLYATL1P2, CTBP1, CICP14, GP6, SPATA20, AP1M2, AQP10, APBB3, HGD, GRAMD1A, CXCR2P1, SPANXN4, TBC1D9B, TLE2, PATZ1, ZNF687, XK, RARRES2P4,
GP9, BRF1, H1-12P, RPL23AP49, PGAM5P1, AC006116.27, BORCS8-MEF2B, LRRC56, SLC25A6P3, P2RX1, PTP4A2P2, ALOX12, PDK2, ZBTB7B, TRAPPC9, LMX1B, PTPN18, PLEKHH3, NT5C3AP1, IGHV3-16, ARMCX3, AC079807.1, CTDSP1, ZNF646, HEMGN
